Organism: Candida tropicalis MYA-3404
Source: Gene Ontology annotations
Aspect: biological process
Evidence codes: IEA electronic annotation

Genes annotated directly: acts upstream of or within, IEA (8):
- CWH41 (Cwh41p)
- ROT2 (glucan 1,3-alpha-glucosidase ROT2)
- MSS11 (Mss11p)
- HMX1 (Hmx1p)
- SSR1 (Ssr1p)
- ENG1 (endo-1,3(4)-beta-glucanase)
- CTRG_02354 (uncharacterized protein)
- XOG1 (glucan 1,3-beta-glucosidase)

GO term: adhesion of symbiont to host cell
The attachment of a symbiont to a host cell via adhesion molecules, general stickiness etc., either directly or indirectly.
Identifier: GO:0044650
Parent terms: is a adhesion of symbiont to host
